pharyngeal pouch 6
Danio rerio, Alliance of Genome Resources curated wild-type expression

Identifier: ZFA:0001132
Synonyms: pharyngeal pouches 6
Parent terms: is a pharyngeal pouches 2-6
Aspect: zebrafish anatomy

Genes expressed here (5):
- dlx2a (distal-less homeobox 2a): (Pharyngula:Prim-25, RNA in situ) PMID:32061871
- nkx2-3 (NK2 homeobox 3): (Pharyngula:Prim-25, RNA in situ) PMID:32061871; (Pharyngula:Prim-25, RNA in situ) PMID:16871626; 1 more
- nkx2.7 (NK2 transcription factor related 7): (Pharyngula:Prim-25, RNA in situ) PMID:32061871
- pax1a (paired box 1a): (Hatching:Long-pec, RNA in situ) PMID:32061871; (Larval:Protruding-mouth, RNA in situ) PMID:32061871; 1 more
- pax1b (paired box 1b): (Pharyngula:Prim-25, RNA in situ) PMID:32061871; (Larval:Day 4, RNA in situ) PMID:32061871; 2 more
